Disease: multiple endocrine neoplasia type 2A
Species: Mus musculus
Database: Alliance of Genome Resources disease annotations
Description: A multiple endocrine neoplasia characterized by medullary carcinoma of the thyroid, pheochromocytoma, hyperparathyroidism, and occasionally cutaneous lichen amyloidosis.
Identifier: DOID:0050430
Synonyms: FMTC AND UNCLASSIFIED; MEA 2A; MEA IIa; MEN 2a; MEN2a; MEN 2A syndrome
Parent terms: is a autosomal dominant disease; is a multiple endocrine neoplasia
Child terms with annotated genes: familial medullary thyroid carcinoma (2)
Evidence codes: IEA electronic annotation

Associated genes (1):
- Ret (ret proto-oncogene): implicated via orthology, IEA based on RET (Hsa), Ret (Dme)

Further genes annotated to more specific terms (1):
- Prlr (prolactin receptor)
